Organism: Gallus gallus
Source: Gene Ontology annotations
Aspect: biological process
Evidence codes: IEA electronic annotation

Genes annotated directly (2):
- CFAP69 (cilia and flagella associated protein 69): involved in, IEA
- LHFPL2 (LHFPL tetraspan subfamily member 2): involved in, IEA

GO term: positive regulation of fertilization
Any process that activates or increases the frequency, rate or extent of fertilization.
Identifier: GO:1905516
Synonyms: positive regulation of syngamy; up regulation of fertilization; up regulation of syngamy; up-regulation of fertilization; up-regulation of syngamy; upregulation of fertilization
Parent terms: is a regulation of fertilization; is a positive regulation of reproductive process
Regulates: positively regulates fertilization
